microRNA set: GO0007199 g protein coupled receptor signaling pathway coupled to cgmp nucleotide second messenger
Species: Mus musculus
Database: miEAA, miRWalk GO mature

microRNAs (7):
mmu-miR-146a-5p, mmu-miR-194-5p, mmu-miR-19b-3p, mmu-miR-297a-5p, mmu-miR-301b-3p, mmu-miR-340-5p, mmu-miR-7b-5p
